GO term: single-strand break-containing DNA binding
Species: Mus musculus
Database: Gene Ontology annotations
Description: Binding to damaged DNA containing single-strand breaks (SSBs).
Identifier: GO:1990165
Synonyms: single-strand break-containing damaged DNA binding; SSB-containing DNA binding
Parent terms: is a damaged DNA binding
Aspect: molecular function
Evidence codes: IBA biological aspect of ancestor; IEA electronic annotation; ISO sequence orthology; ISS sequence or structural similarity

Genes annotated directly (3):
- Aptx (aprataxin): enables, IBA
- Xrcc1 (X-ray repair complementing 1): enables, IEA; ISO
- Parp1 (poly (ADP-ribose) polymerase family, member 1): enables, ISS; ISO
